microRNA set: photoreactive repair (GO:0000719)
Species: Homo sapiens
Database: miEAA, GO Annotations indirect mature

microRNAs (109):
hsa-let-7a-5p, hsa-let-7b-5p, hsa-let-7c-5p, hsa-let-7d-5p, hsa-let-7e-5p, hsa-let-7f-5p, hsa-let-7g-5p, hsa-let-7i-5p, hsa-miR-103b, hsa-miR-106b-5p, hsa-miR-10a-5p, hsa-miR-10b-5p, hsa-miR-1193, hsa-miR-1207-3p, hsa-miR-1233-5p, hsa-miR-1252-5p, hsa-miR-1273h-5p, hsa-miR-130b-3p, hsa-miR-130b-5p, hsa-miR-140-3p, hsa-miR-149-3p, hsa-miR-17-5p, hsa-miR-186-3p, hsa-miR-18a-3p, hsa-miR-20a-5p,
hsa-miR-20b-5p, hsa-miR-216b-3p, hsa-miR-2276-5p, hsa-miR-2277-3p, hsa-miR-24-3p, hsa-miR-2467-5p, hsa-miR-30b-3p, hsa-miR-3130-3p, hsa-miR-3136-3p, hsa-miR-3188, hsa-miR-33a-5p, hsa-miR-340-5p, hsa-miR-3612, hsa-miR-3689a-3p, hsa-miR-3689b-3p, hsa-miR-3689c, hsa-miR-370-5p, hsa-miR-3927-3p, hsa-miR-3939, hsa-miR-3974, hsa-miR-3975, hsa-miR-4263, hsa-miR-4284, hsa-miR-4320, hsa-miR-4458,
hsa-miR-4474-3p, hsa-miR-4496, hsa-miR-449b-3p, hsa-miR-4500, hsa-miR-4533, hsa-miR-4643, hsa-miR-4649-3p, hsa-miR-4650-3p, hsa-miR-4684-5p, hsa-miR-4728-5p, hsa-miR-4735-5p, hsa-miR-4747-5p, hsa-miR-4753-5p, hsa-miR-4793-3p, hsa-miR-485-5p, hsa-miR-504-5p, hsa-miR-5089-5p, hsa-miR-513a-5p, hsa-miR-5196-5p, hsa-miR-519d-3p, hsa-miR-532-3p, hsa-miR-5582-5p, hsa-miR-576-5p, hsa-miR-580-5p, hsa-miR-603,
hsa-miR-6069, hsa-miR-6077, hsa-miR-6124, hsa-miR-6134, hsa-miR-619-5p, hsa-miR-642a-5p, hsa-miR-650, hsa-miR-6506-5p, hsa-miR-651-3p, hsa-miR-6730-5p, hsa-miR-6734-3p, hsa-miR-6752-3p, hsa-miR-6768-3p, hsa-miR-6778-5p, hsa-miR-6779-5p, hsa-miR-6780a-5p, hsa-miR-6785-5p, hsa-miR-6799-5p, hsa-miR-6812-3p, hsa-miR-6825-5p, hsa-miR-6831-5p, hsa-miR-6883-5p, hsa-miR-6884-5p, hsa-miR-6886-3p, hsa-miR-6892-3p,
hsa-miR-7106-5p, hsa-miR-7108-5p, hsa-miR-7155-3p, hsa-miR-8057, hsa-miR-8064, hsa-miR-8485, hsa-miR-93-5p, hsa-miR-938, hsa-miR-98-5p
